resistance to chemicals: decreased (verapamil)
Saccharomyces cerevisiae S288C, Saccharomyces Genome Database phenotype annotations

Parent terms: is a resistance to chemicals: decreased

Genes whose perturbation gives this phenotype (2):
- HSL7 (protein arginine N-methyltransferase): null, classical genetics, elevated temperature (37°C), very poor growth PMID:10407278
- CCZ1 (Ccz1p): null, classical genetics PMID:10407278
